Organism: Mus musculus
Source: Alliance of Genome Resources disease annotations
Evidence codes: IEA electronic annotation

Associated genes (9):
- Dlat (dihydrolipoamide S-acetyltransferase): implicated via orthology, IEA based on DLAT (Hsa), dlat (Dre)
- Lias (lipoic acid synthetase): implicated via orthology, IEA based on LIAS (Hsa)
- Pck2 (phosphoenolpyruvate carboxykinase 2 (mitochondrial)): implicated via orthology, IEA based on PCK2 (Hsa)
- Pcx (pyruvate carboxylase): implicated via orthology, IEA based on pyc-1 (Cel)
- Pdha1 (pyruvate dehydrogenase E1 alpha 1): implicated via orthology, IEA based on PDA1 (Sce), PDHA1 (Hsa), Pdha1 (Rno)
- Pdha2 (pyruvate dehydrogenase E1 alpha 2): implicated via orthology, IEA based on PDA1 (Sce)
- Pdhb (pyruvate dehydrogenase (lipoamide) beta): implicated via orthology, IEA based on PDHB (Hsa)
- Pdhx (pyruvate dehydrogenase complex, component X): implicated via orthology, IEA based on PDHX (Hsa)
- Pdp1 (pyruvate dehydrogenase phosphatase catalytic subunit 1): implicated via orthology, IEA based on PDP1 (Hsa)

Disease: pyruvate decarboxylase deficiency
A carbohydrate metabolic disorder characterized by the buildup of lactic acid in the body and a variety of neurological problems and caused by a deficiency of one of the three enzymes in the pyruvate dehydrogenase complex.
Identifier: DOID:3649
Synonyms: ataxia with lactic acidosis; ataxia with lactic acidosis I; deficiency of pyruvic dehydrogenase; intermittent ataxia with abnormal pyruvate metabolism; intermittent ataxia with pyruvate dehydrogenase deficiency; intermittent ataxia with pyruvate dehydrogenase, or decarboxylase deficiency
Parent terms: is a carbohydrate metabolic disorder; is a mitochondrial metabolism disease; is a Pyruvate Metabolism, Inborn Errors; is a Metabolic Brain Diseases, Inborn; is a X-Linked Intellectual Developmental Disorders
